# adenyl ribonucleotide binding

Organism: Mus musculus
Source: miEAA, miRPathDB GO Molecular function mature

microRNAs (2):
mmu-miR-151-5p mmu-miR-1948-3p
